# normal cell wall beta-glucan level

Organism: Schizosaccharomyces pombe
Source: PomBase single-locus phenotype annotations

A cell phenotype observed in the vegetative growth phase of the life cycle in which the amount of beta-D-glucan measured in the cell wall is normal (i.e. indistinguishable from wild type).

Genes whose perturbation gives this phenotype (2):
- pmr1 (P-type calcium transport ATPase Pmr1): pmr1delta (deletion, cell growth assay) PMID:31201205
- aah3 (GPI-anchored glycosyl hydrolase family 13 protein): aah3delta (deletion, Substance quantification) PMID:16751704

Identifier: FYPO:0004533
Synonyms: normal cell wall beta-D-glucan level; normal cell wall beta-glucan level during vegetative growth
Parent terms: is a normal beta-glucan level
